microRNA set: negative regulation of early endosome to late endosome transport (GO:2000642)
Species: Homo sapiens
Database: miEAA, GO Annotations indirect mature

microRNAs (39):
hsa-let-7b-5p, hsa-miR-1229-3p, hsa-miR-124-3p, hsa-miR-1276, hsa-miR-130b-3p, hsa-miR-1323, hsa-miR-149-3p, hsa-miR-16-5p, hsa-miR-190a-3p, hsa-miR-210-5p, hsa-miR-24-3p, hsa-miR-30a-5p, hsa-miR-3120-3p, hsa-miR-328-3p, hsa-miR-34a-5p, hsa-miR-3616-3p, hsa-miR-3652, hsa-miR-4430, hsa-miR-4436b-3p, hsa-miR-451b, hsa-miR-4632-5p, hsa-miR-4728-5p, hsa-miR-4749-3p, hsa-miR-548ae-3p, hsa-miR-548ah-3p,
hsa-miR-548aj-3p, hsa-miR-548am-3p, hsa-miR-548aq-3p, hsa-miR-548j-3p, hsa-miR-548o-3p, hsa-miR-548p, hsa-miR-548x-3p, hsa-miR-6083, hsa-miR-6735-5p, hsa-miR-6785-5p, hsa-miR-6879-5p, hsa-miR-6883-5p, hsa-miR-7151-3p, hsa-miR-7843-5p
